Set: colorectal cancer; tourette syndrome; bone density; pregnancy loss, recurrent; cleft lip without cleft palate; juvenile polyposis; cleft palate
Species: Homo sapiens
Database: Harmonizome dataset GAD Gene-Disease Associations
Description: disease cluster belonging to disease group cancer (Genetic Association Database)
Set type: disease
Association: gene-disease associations curated from genetic association studies
Measurement: genetic association by data aggregation from genome-wide association and other genetic association studies

Genes (7):
- SMAD2 (SMAD family member 2)
- TGFB1 (transforming growth factor beta 1)
- TGFBR2 (transforming growth factor beta receptor 2)
- SMAD3 (SMAD family member 3)
- SMAD4 (SMAD family member 4)
- TGFBR1 (transforming growth factor beta receptor 1)
- SMAD7 (SMAD family member 7)
